Organism: Mus musculus
Source: Enrichr library Allen Brain Atlas
Set type: genes expressed above or below the brain average in a brain structure
Resource: http://www.brain-map.org/

Up-regulated or higher (301):
Abcc2, Adamts7, Adamtsl2, Adgrg4, Agbl2, Agpat3, Agr3, Aicda, Aldh1a3, Ankrd28, Anln, Ap3s2, Apcs, Apobr, Armcx5, Art3, Artn, Aspm, Atp1b4, Atp8b1, Atpsckmt, Awat1, Bace2, Bcl10, Bcl2l14,
Bend3, Bhmt2, Bin3, Bivm, Bmp8a, Bola1, C11ORF63, C12ORF65, C1galt1c1, C1ORF115, C20ORF141, C2ORF57, C9ORF64, Capza3, Catsper1, Catsper2, Cavin4, Ccdc116, Ccdc39, Ccdc61, Cd320, Cd80, Cd83, Cdc50b, Cdca7,
Cebpg, Celsr1, Chrna1, Ckap2l, Cldn22, Clec4d, Clec5a, Ccr4, Cog5, Col19a1, Cpap, Csf1, Csgalnact2, Csta1, Cstb, Ctnna3, Ctrl, CXORF21, Cyp1a1, Cyp2s1, Cyp7a1, Cyth2, Dars2, Dcdc5, Ddx11,
Cr2, Dennd3, Derl3, Dip2c, Dmac2l, Dmbx1, Dnajc5b, Dnajc5g, Dsc2, Dytn, Edil3, Egfl8, Eif2b3, Eif4ebp3, Elf4, Elovl1, Enpp4, Eppin, ERVFRD-1, Esrrb, Fam124b, Fam162a, Fam170a, Fam81b, Fan1,
Farp2, Fbxl7, Fgf15, Frs3, Fsd1l, Ftmt, Gab1, Gabpa, Galntl5, Galr2, Gas2l1, Gbx1, Gdf15, Gfra3, Gfral, Ghrh, Gjb1, Gkap1, Glyat, Gmps, Gpr37, Greb1l, Grem2, Hapln2, Hlx,
Hmgb4, Hmx1, Hmx3, Hnf1a, Hpx, Ifne, Ifngr1, Igf1, Il4, Il7r, Iqch, Isca2, Itga2, Itgad, Itpr2, Kcne3, KIAA1324L, Kif13b, Klf6, Klhl26, Krt16, Krt17, Krt40, Lats1, Lcn9,
Leprot, Lgals1, Lmod2, Lrp2bp, Lrrc8c, Lypd4, Mafk, Mapk12, Mast4, Mb, Mbtps2, Med8, Mill2, Minar1, Minpp1, Mip, Mkks, Mov10l1, Mrgprg, Mrpl22, Myh7, Myo1d, Napsa, Nde1, Ndst2,
Nrf1, Ninl, Nlrc4, Nme5, Nmrk1, Nobox, Nodal, Nol7, Nsun6, Ofd1, Olig3, Onecut2, Or4n5, Or8d4, Otx1, P2ry13, Padi4, Pard6g, Pcdhb1, Pcdhga3, Pde7a, Pdzd7, Phgdh, Pigx, Pik3ap1,
Pik3c2g, Pitpnm3, Pkd2l1, Plaat5, Plac8, Plcd4, Pnma5, Pnpla5, Pou2af1, Pou2af3, Ppfia1, Ppip5k2, Pram1, Prdm14, Prodh2, Prpf40b, Prr5l, Psapl1, Ptcra, Rad50, Rag2, Rasa2, Rasgrp3, Raver1, Rbl2,
Rel, Rem1, Rhag, Rida, Rnf128, Rxfp1, S100a16, S100b, Sall3, Senp5, Senp8, Serac1, Serpind1, Skp2, Slc18a3, Slc22a15, Slc24a1, Slc2a2, Slurp1, Smtnl2, Snrpd3, Snta1, Snx6, Sox13, Spats1,
Spmap2, Sptlc2, Sycp2, Syde2, Taar5, Tada2b, Taf7l, TAS2R7, Tbc1d25, Tbc1d2b, Tbx21, Tdo2, Tfpi, Tfr2, Thumpd2, Tjp3, Tll1, Tmc2, Tmc4, Tmco1, Tmem54, Tmem67, Tmtc3, Tpo, Tppp2,
Traf3, Trim8, Trmu, Trpv1, Tshb, Tsku, Tspan32, Tssc4, Ttc24, Tti2, Tyw3, Ube2v2, Ucp3, Usp54, Utp15, Veph1, Xirp1, Zcwpw1, Zfp2, Zfp276, Zfp641, Zfp786, Zfp879, Zfx, ZNF251,
Znrf4

Down-regulated or lower (300):
Aadac Aadat Actl9 Adra2c Agpat1 Ahsg Alg3 Alkbh7 Alpl Angel1 Ano2 Ap1s2 Ap1s3 Apobec4 Apof Apoh Areg Arhgap45 Asb17 Asrgl1 Atf7ip B3gnt3 Bhlha9 Bik Bnip2
C10ORF90 C11ORF49 C11ORF54 C11ORF85 C16ORF46 C16ORF93 C17ORF53 C19ORF25 C1ORF56 C2ORF49 C2ORF70 C3ORF70 C6ORF165 Cacng3 Calml4 Catsperg2 Ccdc57 Ccdc7a Ccl1 Ccnl2 Cdca5 Ceacam19 Cep57l1 Cinp Cnga2
Col7a1 Coro1a Cps1 Cpt1b Crygb Csf3 Cul7 Cxcl17 Cxcr3 CYP2C9 Dbf4 Dcst1 Ddx39b Dhfr Dnaaf4 Doc2b Eaf2 Efcab7 Eif4ebp1 Eif4ebp2 Emilin1 Epx Erlec1 Errfi1 Esrp2
Evpl Exoc6 Fabp1 Fabp7 Fam110a Fam133b Fam161b Fam32a Fam89a Fbn1 Fcrl1 Ffar3 Fgd6 Fgfr4 Fndc7 Foxo1 Foxs1 Frmd6 Gal3st3 Garin5b Gdf6 Get4 Gin1 Gja4 Gp9
Gpr132 Gpr3 Gpr39 Gpx7 Gtf2e2 Gtsf1 Gtsf1l Gusb Habp2 Hars2 Hc Higd1c Hltf Hsd11b2 Hsd3b7 Htr6 Icam2 Icos Igfbp5 Il12a Il16 Il17b Il5ra Kcne5 Kcnu1
Kctd13 Kif2c Klk10 Klk12 Klk5 Krt15 Krt7 Lap3 Laptm5 Ldb2 Lhfpl4 Lipg LOC100132146 LOC728637 Lrg1 Lrrc2 Lrrc8b Lsm1 Lsm2 Lyrm2 Lysmd3 Magee2 Map3k15 Matcap1 Matn4
Mcoln2 Mei4 Mettl22 Mfap2 Mfap3 Mfap5 Mical1 Mmp13 Mob3a Mgat1 Morc1 Mpig6b Mpp3 Mri1 Mybph Mynn Myoz1 Naa35 Nat14 Nckap1l Nedd4l Neto2 Nhlrc3 Nod2 Nop16
Nrap Nsmce4a Or10s1 OR11L1 Or1q1 Or4b1 Or4q3 OR51T1 Or5a1 Or5ar1 Or5i1 OR7C2 Osgep Pah Pan3 Pcdh20 Pcdhb3 PCDHGB3 Pde6a Pdk1 Pik3r6 Pirb Piwil2 Pla2g10 Pla2g3
Plac8l1 Plek2 Plekhf1 Plxnc1 Polr2d Polr3f Pomgnt1 Ppp1r42 Prdm6 Prnd Prr23a1 Prrc1 Prss33 Ptpn13 Ramp1 Rap1b Rassf10 Rbm4b Rbp3 Rcn3 Rgmb Riiad1 Ripk1 Rlbp1 Rnpc3
Ror1 Rptn Rs1 Rsf1 Rsl24d1 SAA2-SAA4 Samd3 Sardh Sds Scn3a Scn5a Sdc4 Sdhaf4 Serinc4 Serpina10 Spic Setdb2 Sgce Sh3tc2 SI Sil1 Slc25a41 Slc25a47 Slc28a1 Slc33a2
Slc38a5 Slc3a1 Slc4a1ap Slc66a2 Smtnl1 Socs6 Spam1 Spata4 Spmip8 Srd5a2 St8sia6 Sult2b1 Sytl4 Tas1r1 Tbc1d10a Tbpl1 Tcea1 Tceal7 Ticam1 Timm17b Tinagl1 Tlcd4 Tm7sf2 Tm9sf1 Tmem150b
Tmem164 Tmem213 Tmem239 Traf1 Tram1 Trim60 Ttc13 Ttc22 Twsg1 Ubqlnl Ucp2 UGT1A4 Uhrf1 Unc45a Usp26 Utp23 Utp4 Wdr38 Wdr64 Xkr4 Xpo1 Xrcc4 Yipf7 ZNF14 ZNF384

Set: abducens motor nucleus
